Organism: Homo sapiens
Source: Harmonizome dataset DGIdb Drug Targets 2026
Set type: drug
Association: protein-drug associations by data aggregation and curation
Measurement: association by data aggregation

Genes (7):
CHRNA2 CHRM1 HRH1 CHRM5 CHRM4 CHRM2 CHRM3

Set: BIPERIDEN
Link: https://dgidb.org/results?searchType=drug&searchTerms=BIPERIDEN
